# Open Bite

Organism: Homo sapiens
Source: DisGeNET, all sources
Class: Congenital Abnormality

Score 0.1 to 0.3 (36):
- BRAF (B-Raf proto-oncogene, serine/threonine kinase)
- RUNX2 (RUNX family transcription factor 2)
- COL1A1 (collagen type I alpha 1 chain)
- COL5A1 (collagen type V alpha 1 chain)
- COL5A2 (collagen type V alpha 2 chain)
- DVL1 (dishevelled segment polarity protein 1)
- DVL3 (dishevelled segment polarity protein 3)
- ELN (elastin)
- FGFR3 (fibroblast growth factor receptor 3)
- FGFR2 (fibroblast growth factor receptor 2)
- FZD2 (frizzled class receptor 2)
- GNAS (GNAS complex locus)
- GTF2I (general transcription factor IIi)
- LIMK1 (LIM domain kinase 1)
- NOTCH2 (notch receptor 2)
- ROR2 (ROR family WNT receptor 2)
- OCRL (OCRL inositol polyphosphate-5-phosphatase)
- PDE4D (phosphodiesterase 4D)
- PRKAR1A (protein kinase cAMP-dependent type I regulatory subunit alpha)
- PTEN (phosphatase and tensin homolog)
- RFC2 (replication factor C subunit 2)
- TCOF1 (treacle ribosome biogenesis factor 1)
- TWIST1 (twist family bHLH transcription factor 1)
- CLIP2 (CAP-Gly domain containing linker protein 2)
- WNT5A (Wnt family member 5A)
- CUL4B (cullin 4B)
- OFD1 (OFD1 centriole and centriolar satellite protein)
- BAZ1B (bromodomain adjacent to zinc finger domain 1B)
- POLR1C (RNA polymerase I and III subunit C)
- GTF2IRD1 (GTF2I repeat domain containing 1)
- RAI1 (retinoic acid induced 1)
- TBL2 (transducin beta like 2)
- POLR1D (RNA polymerase I and III subunit D)
- SOBP (sine oculis binding protein homolog)
- NXN (nucleoredoxin)
- PORCN (porcupine O-acyltransferase)

Score below 0.1, mostly text-mined (2):
HDAC4, KAT6B

UMLS: C0266061
